Relations of Homo sapiens TCEAL4 in curated interaction databases, through Pathway Commons

TCEAL4 interacts with ACE2 (BioGRID) [PMID 37499664]; ACTL8 (IntAct/BioGRID) [PMID 26496610]; AHCY (BioGRID) [PMID 35831314]; ATXN2L (IntAct/BioGRID) [PMID 26496610]; AURKA (BioGRID) [PMID 23443559]; AURKB (BioGRID) [PMID 23443559]; BRD4 (BioGRID) [PMID 32416067]; CAMSAP3 (IntAct/BioGRID) [PMID 26496610]; CNDP2 (BioGRID) [PMID 35831314]; DVL2 (BioGRID) [PMID 35831314]; EGLN3 (BioGRID) [PMID 26972000]; HECTD1 (BioGRID) [PMID 22863883]; HLTF (IntAct/BioGRID) [PMID 26496610]; HNRNPK (BioGRID) [PMID 35831314]; HSPA1A (BioGRID) [PMID 32687490]; HSPA1B (BioGRID) [PMID 32687490]; HSPA7 (BioGRID) [PMID 32687490]; HSPB1 (BioGRID) [PMID 35831314]; IFRD1 (IntAct/BioGRID) [PMID 26496610]; MIF (BioGRID) [PMID 35271311]; NEDD1 (BioGRID) [PMID 23443559]; P4HB (BioGRID) [PMID 22863883]; PEX1 (IntAct) [PMID 32814053]; PHACTR2 (BioGRID) [PMID 35831314]; PPP2R1A (BioGRID) [PMID 23443559].
TCEAL4 interacts with PSME1 (BioGRID) [PMID 35831314]; RB1CC1 (IntAct/BioGRID) [PMID 26496610]; SEC24B (BioGRID) [PMID 35831314]; SLC35F6 (IntAct/BioGRID) [PMID 26496610]; SPTLC1 (IntAct/BioGRID) [PMID 26496610]; TAX1BP1 (BioGRID) [PMID 35831314]; TCEAL1 (IntAct/BioGRID) [PMID 19615732]; TCEAL2 (IntAct/BioGRID) [PMID 19615732, 33961781]; TP53 (BioGRID) [PMID 23443559]; TRIM27 (IntAct/BioGRID) [PMID 26496610]; TRIM63 (BioGRID) [PMID 31391242]; UBA2 (BioGRID) [PMID 22863883]; USP11 (IntAct/BioGRID) [PMID 19615732, 26496610, 36490346]; USP15 (IntAct/BioGRID) [PMID 26496610]; USP5 (BioGRID) [PMID 22863883]; USP7 (IntAct/BioGRID) [PMID 19615732, 26496610, 30367141, 30804394]; VPS41 (IntAct/BioGRID) [PMID 26496610]; WFS1 (IntAct) [PMID 32814053]; ZRANB1 (BioGRID) [PMID 35944360].